Organism: Mus musculus
Source: Enrichr library Allen Brain Atlas
Set type: genes expressed above or below the brain average in a brain structure
Resource: http://www.brain-map.org/

Up-regulated or higher (301):
Abcc2, Abra, Abraxas2, Acaa2, Acrbp, ADH1C, Agpat3, Agrn, Akap8, Ambn, Ampd2, Amtn, Anln, Ap3s2, Armcx6, Asb1, Asb14, Atp8b1, B3gat3, Batf, Bbs4, Bbs5, Blmh, Bpifb1, Brca2,
C12ORF65, C14ORF119, C1qb, C2ORF72, C4ORF19, Ca13, Carmil2, Casp9, Ccdc51, Cct8, Cd83, Cdh23, Cdr2l, Chaf1a, Chrac1, Cish, Clcn5, Cldn1, Cldn22, Clgn, Clrn3, Cnst, Coq7, Corin, Crat,
Crebl2, Crip3, Crisp1, Cryba1, Csgalnact2, Cstb, Dbx1, Dcp1b, Ddt, Ddx3x, Ddx47, Ddx59, Dennd2c, Dguok, Dip2c, Dnaaf10, Dnajc1, Dnpep, Dtd1, Efs, Emx2, Eral1, Ermp1, Esrrb, Esyt1,
Etv3, Exosc4, Eya3, Fam124b, Fam163a, Fam78b, Fam8a1, Fanca, Fancm, Fbp2, Fcf1, Fgd5, Fgfr4, Fkbp11, Fndc8, Fnta, Folr1, Fstl1, Fyttd1, Ggct, Gjb1, Gjb3, Glra4, Glrb, Glrx5,
Gls, Gltpd2, Gphn, Gpr37, Grhpr, Gstm1, Gtf2a1l, Hapln2, Hectd3, Higd1c, Hpf1, Ift122, Il22ra1, Impg1, Insl6, Itgb5, Itpkc, Jak2, Kctd9, Kdm2b, Kdm5d, Kif26a, Kifc3, Klf1, Krt16,
Lrrc27, Lrrc49, Lrrc69, Lsm5, Lypd6b, M6pr, Bap1, Maob, Mapk15, Mecom, Mitd1, Mkrn2, Mnx1, Mrap2, Mrpl18, Mrpl35, Msgn1, Msto1, Msx1, Mthfsd, Mto1, Myom3, Nacc2, Nap1l4, Napsa,
NAT6, Nbeal2, Nckipsd, Ndor1, Ndufb5, Nkrf, Nol9, Nox3, Nr1h4, Nrbp1, Nsmaf, Nsun4, Ntrk1, Nudt21, Nyx, Oasl2, Ociad1, Odf4, Oit3, Optn, OR2T8, Or56a3, Orai1, Osgin2, Otor,
Otp, P2rx5, Pafah1b3, Pam16, Paqr5, Pars2, Parva, Pcdhb16, Pdcd2, Pde6b, Pdgfrl, Pepd, Pex14, Pgghg, Pgm3, Phospho2, Pik3r4, Plcxd3, Pld1, Plekhf2, Plekhg3, Plod2, Ppcs, Ppil3, Ppm1a,
Pptc7, Prmt3, Prodh2, Prss42, Prss56, Psmd5, Ptger2, Ptpn7, Rab30, Rassf1, Rbpj, Recql5, Retsat, Rhov, Rida, Rassf4, Rln3, Rnd2, Rnf111, Rnf152, Rnf222, Rpgrip1l, Rpusd4, Rtn2, S100a9,
S100b, Cd36, Sec24a, Sgo1, Spp1, Slbp, Slc16a12, Slc16a9, Slc17a8, Slc18a2, Slc22a3, Slc23a3, Slc24a5, Slc27a3, Slc31a1, Slc36a4, Slc38a4, Slc39a14, Slc40a1, Slc45a3, Slc5a1, Slc6a4, Slc7a13, Slc9d1, Snrpd2,
Snrpd3, Sox5, Spsb2, Sptlc3, St6galnac2, Steap2, Sun3, Sv2c, Sycp3, Syt9, Taf5, TAS2R60, Tbc1d8b, Tbx15, Tbxas1, Tcirg1, Tent5d, Tff3, Tgif1, Them4, Tmem165, Tmem192, Tmem207, Tmprss12, Tonsl,
Tph2, Traf7, Trim36, Trim7, Tshr, Tssk4, Ttc23l, Ttc9c, Ttf2, Tubgcp3, Ube2v2, Ufc1, Upf2, Usp39, Usp50, Vegfd, Vsx2, Washc3, Wdr17, Wwp2, Yars1, Ypel5, Zcchc17, ZNF275, ZNF384,
Zscan30

Down-regulated or lower (300):
C1qa, Mybpc1, Mef2a, Mis18bp1, Pcdhga4, Prg2, Sf3b1, Gpr146, Mapk4, Rfc1, Usp36, Fkbp5, Hk2, Nsmce4a, Derl2, Cdk5, Prr15l, Il5, Rtn4rl2, Lhx2, Cdh16, Glmn, Creb3l4, ZNF613, Extl3,
Hbegf, Nr3c1, Tmem42, Ttpal, Zp2, Psmd8, Slc2a9, Slc37a1, Sox14, Ccnc, Saxo2, Aqp2, Pknox2, Hand1, Il18r1, Taf12, Necap2, Celf2, Hrh3, Col4a3, Gas7, Mov10, Atp6v0d2, Rrm2, Nlrp4e,
Lrrc23, Syt10, Dnajc16, Adam20, Nek11, Pla2g2f, Shank3, Med25, Pxdn, Ndufb11, Inf2, Exoc3l2, Gabra4, Kctd13, Klf5, Cck, Vsig4, Prkcg, P3h3, Egr1, Rp1l1, KIAA2022, Adam12, Gpr33, Nr4a3,
Tdrd6, Hoxa3, Arhgap20, Tns3, Prrg3, Kcnk5, Isx, Dscam, Il7, Mertk, Spmip8, Mmd, Figla, Spata2l, Lrrc42, Plcb2, ZNF7, Pcdh8, Grk3, Nhlrc3, Zdhhc6, Zbtb37, B3galt2, Cacna1g, Six3,
Sprn, Cebpa, P2ry1, Gpbp1, Serp2, Met, ZNF688, Usp30, Klk12, Ppp1r17, Slc39a8, Bag4, Tbccd1, Rpl27, Ncf2, Cd84, Npy1r, Bahcc1, Rdh5, Axin2, Zc3h3, CALML5, Dbf4, Ttc16, Limd2,
Wnt10a, Amhr2, Slc16a7, Lima1, Cep57, Fzd3, Tmem167, Kmo, Tdo2, Calb1, Nat14, Rab5c, Nmur2, Ovca2, Esyt3, Tbx10, S100a13, Etv4, Srsf11, Pcdhgb5, Mybpc3, Serpinb9, Lgals3, Ticam1, Parp4,
Xkr4, Hyal4, Pcdhga12, Klk4, Kiss1, Otud6a, Dnmt3l, Fer1l5, Awat1, Mstn, Lrp5, Cpped1, Bsx, Pkd2l2, Tnrc18, Cyp17a1, Kcnk18, Foxl1, Ramp3, Tmem121b, Nrtn, Chrng, Cimap1c, Xirp1, Cd37,
Sult1b1, Gnb4, Lrrc19, Tmem202, Zdhhc2, Mtnr1b, Dbx2, Slc17a4, Ang, Ripor2, Unk, C1ORF53, Trps1, OR1I1, Icam5, Trarg1, Zfp41, Il21r, Cspg4, Dot1l, AKR1C4, Stac, Rasal3, Krt79, Rtn4rl1,
Kcnip2, Kcnmb4, Sorcs2, Ccdc122, Tmem221, Lypd6, Vax1, Mylip, Rem2, ZNF43, Acap3, Rccd1, Serinc4, Unc5c, Celf3, Mthfs, Gpr15, Nalcn, C2ORF50, Gmeb2, Iyd, Mef2c, Alpk1, Ptpn2, Tmem196,
Shb, Insm1, Abcc4, Prex2, Dscaml1, Cnksr1, Nedd4l, Itgal, Polq, Klf15, Pheta2, Ttc29, Zfpl1, Nfe2, Zbtb12, Tecpr1, Ccdc57, Prelid2, Ets2, Slc16a11, Wbp11, Trim45, St8sia2, Plxnc1, Atp7a,
Arhgap1, Syt16, Pde11a, Tep1, Ano7, Nrk, C19ORF67, Doc2b, Zcchc24, Gng10, Wnk4, Scube2, Fcgbp, Tnik, Mad2l2, Pcdhgb2, Ccr6, Gabrg3, Fstl4, Hes5, Fezf2, Sphk2, Klhl10, Hscb, Msl1,
C1ORF177, Foxi3, Cabp5, Ptprt, Ramp1, Sra1, Cd300c, Grpr, Nkd1, Kirrel3, Herc6, Osgep, Lrrc2, Egr3, P2ry12, Hlf, Irf5, Cdk5r1, Rab3d, Kctd16, Fyco1, Calhm5, Apbb1ip, Necab1, Trappc6a

Gene list: intermediate part of r2B
